Organism: Homo sapiens
Source: Harmonizome dataset Pathway Commons Protein-Protein Interactions
Set type: interacting protein
Association: protein-protein associations from low-throughput or high-throughput protein-protein interaction data
Measurement: association by data aggregation

Genes (140):
TUFM, CDK7, INCA1, EIF3F, KLHDC9, CDC25B, MCM3, PSMD12, XPO5, ORC5, PFAS, PSMA6, CCNH, FOXM1, PSMA4, PSMA2, PSMD3, SP1, APEX1, PPP1CA, H2BC1, PSMD9, LARP4B, PSMD7, CDC20,
USP2, PKMYT1, PSMA7, MCM2, PSMA1, CABLES1, PSMD1, GANAB, PSMD13, PSME1, RBL2, PSMC6, RACK1, SEC13, LRPPRC, PSMB8, PSMD4, PSMC5, MYBL2, PSMB4, BRCA1, PSMD6, GOT2, CKS2, WEE1,
ARID2, PSMD2, PTK2, CSNK1E, CUL1, PSMC4, MTHFD1, PSMD10, PSMB10, PROCA1, CDT1, ACAT2, E2F3, FZR1, PSMA5, XRCC6, SRC, PRKN, HECW2, ORC6, VHL, UBC, MCM6, CTNNB1, PSME2,
ACLY, ATXN2L, RB1, NPAT, PSMB7, PSMB5, MCM4, OAT, CDKN1B, PGR, CDK1, STOML2, CAPZA1, RPA1, RBL1, PSMD11, PSMF1, PTMA, EIF3I, MCM8, MCM5, CUX1, MNAT1, E2F1, PPP2CB,
PSMD8, GPS2, PSMD14, PSMB3, CKS1B, TGFB1I1, PSMD5, COPS5, PSMA3, PSME3, VPS18, CDC25C, PSMC1, H1-1, CDK2, CDC6, PSMB6, ORC3, PSMB2, SKP2, CCNA2, CSNK1D, MCC, PAICS, LRRC59,
TRIM28, ORC4, ORC2, CDKN1A, ORC1, RBM4, PSMC3, PSMB1, H1-5, COPS6, CDC25A, PSMC2, PSMB9, MCM7, RHOBTB3

Gene list: CCNA1
cyclin A1. The protein encoded by this gene belongs to the highly conserved cyclin family, whose members are characterized by a dramatic periodicity in protein abundance through the cell cycle. Cyclins function as regulators of CDK kinases. Different cyclins exhibit distinct expression and degradation patterns which contribute to the temporal coordination of each mitotic event. The cyclin encoded by this gene was shown to be expressed in testis and brain, as well as in several leukemic cell lines, and is thought to primarily function in the control of the germline meiotic cell cycle. This cyclin binds both CDK2 and CDC2 kinases, which give two distinct kinase activities, one appearing in S phase, the other in G2, and thus regulate separate functions in cell cycle. This cyclin was found to bind to important cell cycle regulators, such as Rb family proteins, transcription factor E2F-1, and the p21 family proteins. Multiple transcript variants encoding different isoforms have been found for this gene. [provided by RefSeq, Jul 2008] (NCBI Entrez Gene Database, 8900)
Link: http://www.ncbi.nlm.nih.gov/gene/8900
